Organism: Homo sapiens
Source: Harmonizome dataset GeneRIF Biological Term Annotations
Set type: biological term
Association: gene-biological term associations from literature-supported statements describing functions of genes
Measurement: association by literature curation

Genes (9):
A4GALT HIF1A HSP90AA1 HSPA1B HSPA8 PRM1 PRM2 RPLP1 RPLP2

Set: p1p2
